# meiotic cell cycle process involved in oocyte maturation

Organism: Canis lupus familiaris
Source: Gene Ontology annotations
Aspect: biological process
Evidence codes: IEA electronic annotation

Any meiotic cell cycle process that is involved in oocyte maturation.

Genes annotated directly: involved in, IEA (5):
EDN1, EDNRA, LSM14B, NPPC, NPR2

Identifier: GO:1903537
Parent terms: is a meiotic cell cycle process; part of oocyte maturation
